Klippel-Feil syndrome 3
Mus musculus, Alliance of Genome Resources disease annotations

A Klippel-Feil syndrome that has material basis in heterozygous mutation in the GDF3 gene on chromosome 12p13.

Identifier: DOID:0080591
Synonyms: KFS3; Klippel-Feil syndrome 3, autosomal dominant
Parent terms: is a autosomal dominant disease; is a Klippel-Feil syndrome
Evidence codes: IEA electronic annotation

Associated genes (1):
- Gdf3 (growth differentiation factor 3): implicated via orthology, IEA based on GDF3 (Hsa)
